# RP11-325K4.3

Organism: Homo sapiens
Source: miEAA, NPInter mature

microRNAs (3):
- hsa-miR-106a-3p
- hsa-miR-216a-3p
- hsa-miR-3681-3p
